Organism: Homo sapiens
Source: Harmonizome dataset Reactome Pathways 2024
Set type: pathway
Association: protein-pathway associations from curated pathways
Measurement: association by literature curation

Genes (15):
- DLAT (dihydrolipoamide S-acetyltransferase)
- DLD (dihydrolipoamide dehydrogenase)
- GSTZ1 (glutathione S-transferase zeta 1)
- PDHA1 (pyruvate dehydrogenase E1 subunit alpha 1)
- PDHA2 (pyruvate dehydrogenase E1 subunit alpha 2)
- PDHB (pyruvate dehydrogenase E1 subunit beta)
- PDHX (pyruvate dehydrogenase complex component X)
- PDK1 (pyruvate dehydrogenase kinase 1)
- PDK2 (pyruvate dehydrogenase kinase 2)
- PDK3 (pyruvate dehydrogenase kinase 3)
- PDK4 (pyruvate dehydrogenase kinase 4)
- PDP1 (pyruvate dehydrogenase phosphatase catalytic subunit 1)
- PDP2 (pyruvate dehydrogenase phosphatase catalytic subunit 2)
- PDPR (pyruvate dehydrogenase phosphatase regulatory subunit)
- SIRT4 (sirtuin 4)

Set: Regulation of pyruvate dehydrogenase (PDH) complex
Link: https://reactome.org/PathwayBrowser/#/R-HSA-204174
